# cellular response to sucrose stimulus

Organism: Rattus norvegicus
Source: Gene Ontology annotations
Aspect: biological process
Evidence codes: ISO sequence orthology

Any process that results in a change in state or activity of a cell (in terms of movement, secretion, enzyme production, gene expression, etc.) as a result of a sucrose stimulus.

Genes annotated directly (1):
- Calcrl (calcitonin receptor like receptor): involved in, ISO

Identifier: GO:0071329
Parent terms: is a response to sucrose; is a cellular response to disaccharide stimulus
